Organism: Mus musculus
Source: miEAA, miRTarBase mature

microRNAs (9):
mmu-miR-148a-3p, mmu-miR-148b-3p, mmu-miR-152-3p, mmu-miR-19b-3p, mmu-miR-297a-5p, mmu-miR-301b-3p, mmu-miR-3065-5p, mmu-miR-340-5p, mmu-miR-541-5p

microRNA set: Robo1
